# phosphoribosylformylglycinamidine synthase activity

Organism: Rattus norvegicus
Source: Gene Ontology annotations
Aspect: molecular function
Evidence codes: IBA biological aspect of ancestor; IEA electronic annotation; ISO sequence orthology

Catalysis of the reaction: N(2)-formyl-N(1)-(5-phospho-D-ribosyl)glycinamide + L-glutamine + ATP + H2O = 2-(formamido)-N(1)-(5-phospho-D-ribosyl)acetamidine + L-glutamate + ADP + 2 H+ + phosphate.

Genes annotated directly (1):
- Pfas (phosphoribosylformylglycinamidine synthase): enables, IEA; IBA; ISO

Identifier: GO:0004642
Parent terms: is a carbon-nitrogen ligase activity, with glutamine as amido-N-donor
